protein ubiquitination (GO:0016567)
Caenorhabditis elegans, WormEnrichr library GO Biological Process AutoRIF

Set type: genes linked to the term through PubMed papers that mention both

Genes (79):
- mec-4 (Degenerin mec-4)
- sod-1 (Superoxide dismutase)
- xpf-1 (DNA repair endonuclease XPF)
- ubc-22 (UBiquitin Conjugating enzyme)
- cul-2 (Cullin-2)
- ubc-20 (UBC core domain-containing protein)
- hmp-2 (Armadillo/beta-catenin-like repeat protein;Beta-catenin-like protein hmp-2)
- alx-1 (Apoptosis-linked gene 2-interacting protein X 1)
- smo-1 (Small ubiquitin-related modifier)
- glr-1 (Glutamate receptor 1)
- nhr-25 (Nuclear hormone receptor family member nhr-25)
- ego-2 (BRO1 domain-containing protein)
- mec-2 (Band 7 domain-containing protein;Mechanosensory protein 2)
- sma-6 (Serine/threonine-protein kinase receptor sma-6)
- ufd-1 (Ubiquitin fusion degradation protein 1 homolog)
- hlh-30 (Helix-loop-helix protein 30)
- sun-1 (Sun domain-containing protein 1)
- htas-1 (Histone H2A)
- hsf-1 (Heat shock transcription factor hsf-1)
- usp-46 (Ubiquitin carboxyl-terminal hydrolase 46)
- usp-50 (ubiquitinyl hydrolase 1)
- ulp-1 (Sentrin-specific protease)
- rad-23 (UV excision repair protein RAD23)
- htz-1 (Histone H2A.V)
- pal-1 (Homeobox protein pal-1)
- spn-4 (RRM domain-containing protein)
- arf-6 (ADP-ribosylation factor 6)
- wwp-1 (E3 ubiquitin-protein ligase wwp-1)
- chn-1 (E3 ubiquitin-protein ligase CHIP)
- daf-4 (Cell surface receptor daf-4;Serine/threonine-protein kinase receptor;receptor protein serine/threonine kinase)
- cup-5 (Polycystin cation channel PKD1/PKD2 domain-containing protein)
- did-2 (Charged multivesicular body protein 1b)
- lin-23 (F-box domain-containing protein;F-box/WD repeat-containing protein lin-23)
- ubxn-3 (UBX domain-containing protein 3)
- pdr-1 (E3 ubiquitin-protein ligase parkin;RBR-type E3 ubiquitin transferase;Ubiquitin-like domain-containing protein)
- fem-1 (Sex-determining protein fem-1)
- ulp-2 (Ubiquitin-like protease 2;Ubiquitin-like protease family profile domain-containing protein)
- eel-1 (HECT-type E3 ubiquitin transferase)
- hmr-1 (Cadherin-related hmr-1)
- mel-26 (Protein maternal effect lethal 26;Protein roadkill)
- ulp-4 (Ubiquitin-like protease 4)
- par-4 (Serine/threonine-protein kinase par-4)
- ztf-8 (C2H2-type domain-containing protein)
- mus-101 (BRCT domain-containing protein)
- wdr-20 (WD repeat-containing protein 20 homolog;WD_REPEATS_REGION domain-containing protein)
- skn-1 (BZIP domain-containing protein;Protein skinhead-1)
- mex-3 (Growth-regulating factor;K Homology domain-containing protein)
- klp-19 (Kinesin-like protein klp-19)
- hmgs-1 (Hydroxymethylglutaryl-CoA synthase)
- dre-1 (F-box domain-containing protein;F-box protein dre-1)
- pha-4 (Defective pharyngeal development protein 4)
- ubc-18 (Ubiquitin-conjugating enzyme E2 ubc-18)
- blmp-1 (B lymphocyte-induced maturation protein 1 homolog)
- nfyb-1 (Nuclear transcription factor Y subunit nfyb-1)
- lrr-1 (PIF1/LRR1 pleckstrin homology domain-containing protein)
- ubc-9 (SUMO-conjugating enzyme UBC9)
- mrp-4 (Multidrug resistance-associated protein 1)
- fbxb-3 (F-box domain-containing protein)
- mep-1 (MOG interacting and ectopic P-granules protein 1)
- egl-27 (Egg-laying defective protein 27;GATA-type domain-containing protein)
- ced-10 (Ras-related protein ced-10)
- mfb-1 (F-box domain-containing protein)
- daf-16 (Forkhead box protein O)
- nsy-1 (Mitogen-activated protein kinase kinase kinase nsy-1;mitogen-activated protein kinase kinase kinase)
- spr-5 (Lysine-specific histone demethylase 1)
- gei-17 (E3 SUMO-protein ligase gei-17)
- rle-1 (Regulation of longevity by E3 ubiquitin-protein ligase)
- tiar-2 (RRM domain-containing protein)
- wdr-48 (WD repeat-containing protein 48 homolog)
- lig-4 (DNA ligase IV)
- mex-5 (Zinc finger protein mex-5)
- tbx-2 (T-box protein 2)
- cul-6 (Cullin-6)
- klf-1 (Kruppel-like factor 1)
- bub-1 (Mitotic checkpoint serine/threonine-protein kinase bub-1)
- sfa-1 (Branchpoint-bridging protein)
- math-33 (Ubiquitin carboxyl-terminal hydrolase 7)
- let-60 (Ras protein let-60)
- F15E6.3 (Glycine-rich cell wall structural protein)
